Organism: Homo sapiens
Source: miEAA, NPInter mature

microRNAs (13):
- hsa-miR-296-3p
- hsa-miR-532-3p
- hsa-miR-503-3p
- hsa-miR-6504-3p
- hsa-miR-339-5p
- hsa-miR-497-3p
- hsa-miR-152-3p
- hsa-miR-6088
- hsa-miR-16-1-3p
- hsa-miR-15b-5p
- hsa-miR-424-5p
- hsa-miR-195-3p
- hsa-miR-143-3p

microRNA set: NONHSAG024349
